Organism: Homo sapiens
Source: Harmonizome dataset TISSUES Text-mining Tissue Protein Expression Evidence Scores
Set type: tissue
Association: protein-tissue associations from automated text-mining of biomedical literature
Measurement: association by text-mining

Genes (1497):
RET, GDNF, ANPEP, SST, TAC1, NPS, SOX10, EDNRB, VIP, CD79A, MNX1, GPR148, CTRL, CHGA, PYY, SHH, CTSL, EDN3, CCK, GAST, PPY, TEF, GSTA2, GSTA1, GSTA3,
LAP3, GSTA4, TREH, CALCA, GCG, ADSL, DNAH8, FOXA2, NRTN, SPG7, PGLYRP1, NPY, CHAT, CAT, ELAVL3, CRY1, MEN1, HPGDS, ALPG, ALPL, ALPP, ENO2, SOD2, NKX2-1, CDX2,
GRP, NTS, STRBP, MUC3A, INS, LYZ, CD4, SOX17, HTR3A, MGAM, SLC4A11, HSPA4, GFRA1, MLN, FOXF1, CALB2, GPX1, DECR1, GAL, CALB1, GPX4, PPIG, GPX5, ALPI, CYP3A4,
BMP4, B3GAT1, DTX1, FGF10, ALB, CSN1S1, MADCAM1, GHRL, KLK11, FTH1, TH, HOXD13, SYP, PTF1A, GSC2, ARTN, CST4, HOXA13, ACHE, NOTCH1, MUC2, GSR, CDX4, FTL, HOXB5,
LCT, FOXA1, PIF1, LGMN, HHEX, HSP90AA1, PRNP, PSPN, NEUROG3, GOT2, HOXA4, RDH11, ACP3, PRSS1, GATA4, HOXB1, ATG3, CTSS, GLI1, NTF3, TNF, FOXM1, DBH, GRHL3, MYO1D,
SERPINB1, LGALS4, TGFB1, ISL1, PDX1, HLX, SCP2, IL1B, CTSD, NOD2, CTSB, PHACTR4, PTCH1, GLB1, ATP12A, BARX1, ATP4A, CHMP4B, APOE, PLBD2, CYLD, DYNC1LI1, DMAC2L, NKX3-2, SELENOM,
CASP3, OCLN, DBI, TLR4, GLI2, CDH1, HOXB3, RASGEF1A, CTSC, CYP20A1, CPB1, CHMP4A, CDX1, ATP11A, WFDC12, GFAP, ITGAE, PITX2, KIFC1, ABCB1, GLUL, GANC, GSTM2, PKM, LITAF,
HOXA5, PPIF, BBS2, CPA6, CHGB, FABP1, ALDH1A2, SEMA5A, TSPO, MPO, SSTR2, FGF1, FGF7, NOG, LSG1, PYGM, G6PD, IGF1, CALR, NKX6-3, XDH, TMEM38A, PPIL6, HSPD1, TBX1,
MYD88, PKLR, BCHE, GLP2R, AKT1, ST8SIA2, SOX9, PYGB, TXN, PYGL, GLI3, ELOA3P, MANBA, ANK1, PRDX4, ATP6V0B, EEF1AKMT2, CALM3, CALM2, TBCEL, CALM1, ITGA2, BMP2, RACK1, ATP6V1A,
PRSS58, ACTB, YAP1, ATP5MC2, NGF, POR, ATP5MC1, STC1, CTRB2, CARTPT, RGL1, NCAM1, ACTG1, MTHFD1L, CTRB1, GPBAR1, TMT1B, NGFR, RFX6, FOXP2, PHEX, GNAT3, IHH, UTP15, CHRD,
UNC93A, WNT2, TYR, KHDRBS3, SENP3, TPT1, CRH, SOX2, SLC18A3, ATP5MC3, ZFYVE9, MRGPRF, FOS, GDAP1L1, ASTL, SLC2A2, TFF2, GUSB, CCL25, TLR5, OSR2, SLC35A2, LEP, FCN3, CLEC3A,
SLC6A4, CLPS, MAPK11, FFAR2, AFP, TPH1, GABARAP, RPL8, GFPT1, ATG101, CARD17P, MECOM, CLEC2B, TACR1, CLEC10A, TMEM132D, MUC5B, CCL20, HOXA9, NES, TRAC, FCN2, CEACAM6, CALCOCO2, C1R,
GHSR, CHIT1, CCDC85B, DNTT, FOXD4, KLHL12, HMGA1, SPTB, AQP1, GATA6, TLR2, POMC, IL10, DICER1, NKX2-2, NTN1, ELP5, ASCL1, MUC6, HAND2, GCC2, CTSH, PNLIP, ATG16L1, HMSD,
PDYN, P2RX2, PRCP, CP, FN1, TAP1, WNT1, PHB1, PAX4, SFRP5, ONECUT1, ATP6V0A1, STX1A, EGFR, VPS41, CRY2, PROK2, PLA2G1B, MYLK, MPHOSPH6, NKX6-2, GAPDH, NPEPPS, GNG3, IL2,
FABP2, TIMELESS, TACR3, LARS1, MFF, SH3BGR, HOXB7, C21orf91, CNR1, PCNA, HCRT, CCR6, MTOR, HOXA1, CFTR, IDH2, MIF, HTR3E, KIF23, CCKAR, FAM168A, MICA, CST2, IRX3, KIFBP,
PDSS1, SLC15A1, AGO2, MYO5A, ZKSCAN3, FOXH1, NRG1, MPI, TF, BIN2, FOXF2, CLDN11, TMEM100, MCM8, PAX9, MRGPRE, FOXE1, ADA, MDH1, TJP1, SORBS2, HCRTR1, CSTL1, TADA2A, TCOF1,
GPR27, NKX6-1, TCF21, DDX24, HSPA12A, SELL, GSS, GIP, SRY, RAN, POFUT1, SURF4, OTUB2, RHOU, PPP1R14A, NKX2-6, HNF4A, DAO, GBP3, S100B, TGM1, NKX2-3, LEFTY2, IL6, IGHV3-30,
TUBA1A, ZEB2, PPIL2, NOX5, IL22, FOXP3, IGLV1-51, ASL, INA, SPINK4, SELENOS, THY1, RNASEH2A, PDGFRA, MSC, SNCA, FFAR4, KLF10, CSGALNACT2, TIMM50, MIXL1, DKK1, SMURF1, EIF4E3, SFTPC,
TRPV1, SMO, SERPINB10, SSTR1, FGFR2, LIX1, DTX3, MDH2, CPAMD8, FOXL1, ODC1, HMGCR, CYB5A, RPL18, ANKRD42, CPM, KRT20, DOK6, LRRC25, FZD2, JAG2, WNT5A, G6PC1, ECSIT, APC,
BMP6, B4GALNT2, LTF, KIF16B, RGMB, SI, MPIG6B, CXCL8, FOXD3, WFDC5, SH3BGRL, REL, ASAP1, HNMT, TFF1, ADCYAP1, MASP2, HK1, CLDN1, ST20, USP1, GCC1, HOXC4, ACADM, ECE1,
GLS2, THOC5, HIVEP2, NOS1, LGR5, DPP7, DPF3, LGALS7, CCR5, CDH3, MARK3, GNPNAT1, RAX2, KRT7, TMLHE, SFI1, ATG12, PBX4, NOS2, GALNT12, ZFR, SFTPB, AGPAT4, RPL24, PROKR1,
WNT2B, SHMT1, TNC, ABCC2, TLR9, AEBP2, PIGR, ICAM1, GLS, MTSS1, HSPA8, ZNF74, SCG2, ARL6IP1, LDLR, OTP, C20orf144, CHRNA4, KNG1, GUCY2C, ATMIN, LRP6, SMAD4, CYP2B6, RPL26,
C16orf82, FGF4, GRN, IGBP1, TBX2, FGF8, EEF1A1, PAX3, CYP26A1, GPSM2, IRX1, SMAD3, BDNF, PLS1, CPA1, TUSC2, TMPRSS15, MATK, FUCA1, NMU, POU3F3, ARHGEF3, ERVW-1, SPAG7, UBR1,
GANAB, FABP6, HOXD3, C3, FOXJ1, SELENOO, HBEGF, BMP7, NR1I2, P4HB, IRX6, SLC17A1, STX2, HSPB8, NGDN, TBX4, EEF1A1P6, RPS20, NPR1, AANAT, IAPP, IGSF9, HLA-B, YJU2B, MYCT1,
NTF4, GSTO1, CRP, SLC26A3, FOXA3, RNASE3, CSPP1, BIRC8, TBX20, PRSS3, RPL23A, ZMPSTE24, ATG7, NKX2-8, BMPR1A, ATP5F1B, MBTPS1, JUN, DSCAM, CGB7, ACE, TAF4, NQO1, ZIC3, FABP9,
CGB5, C1S, WAS, TTR, NTNG1, KLF6, CLDN3, SIGIRR, ANKRD17, IFNA1, SOX8, MIR346, TP53, NDUFAB1, PPA1, KITLG, RPS6KB1, SERPINB8, GNAS, JAK2, EPHB3, CGB3, STAM2, CGB8, GABBR1,
PRF1, GM2A, PAPOLB, DMAP1, CWC15, NPC2, TNFRSF1A, RAB32, SLC5A12, MINDY3, VWF, ITGB7, HIVEP1, FRG1, DHX9, CD44, IFRD1, TERF1, AMY2A, SERPINA4, LGR4, ASIC3, AMPD2, TACR2, AHRR,
MLH1, MAN2A1, MSH2, TMC1, KRAS, MSH6, NRAS, ACAT1, ARF4, HRAS, POLI, MUC13, REG3G, CPA2, QRSL1, PMS2, HOXB13, CPD, REEP5, CHST15, AQP8, APOLD1, SLC4A4, TRPC7, HMGCS1,
PIK3CA, HMGCS2, SNRPD2, TJP3, PRKG2, CDKN2A, NOVA1, NR3C2, MUC1, P2RX3, PDCD11, ABCC9, PRDX5, PRAC1, MUC4, CHIA, SLC11A2, P2RY1, TMEM11, SLC16A1, RD3, ACAT2, MUTYH, INF2, PKNOX2,
C1orf167, TUBA4A, IRGM, DEFA5, PNOC, SLC6A20, CRYGD, SEMA3A, PPARGC1B, ARF1, FFAR3, CRHR2, IL23A, DYNLL1, GPX2, SCNN1G, DUSP16, HCAR2, MYO1B, ALDH4A1, FASLG, TRPA1, ANO7L1, DCLK1, HSD11B2,
MYCL, STX1B, RAD54B, NTRK3, HMOX2, TSPAN3, RABEP2, WDR76, ISX, GFRA3, ETFB, DEFA6, AQP3, KCNMA1, SFRP1, CYP27B1, CRTAM, PDZK1, PHOX2A, SNRPA, TSC2, LMAN2, PIGY, DDO, ERG,
SPTBN1, CCS, SLC6A2, IL17A, NALCN, KLRF1, FBP1, ACOT13, CTNNAL1, TMBIM6, GPD1L, DOK4, TRPM8, LGTN, SCNN1A, GZMB, ASB2, FDPS, OPRL1, NCR1, RHEB, PER3, KCNQ1, USP9X, HGS,
ONECUT2, ZNF135, SHARPIN, ATL1, RBFOX3, RBCK1, KCNE3, NUP88, TSN, NLRP4, FES, PMS1, KCNN4, CRHR1, DNAJC5, ILF2, WNT10A, FAM163A, PTGS2, NTNG2, VEZF1, ATE1, FXYD3, CTSV, ITGA4,
SLC5A1, BHMT, CLDN7, KCNA1, NEO1, MLNR, SPINK1, FUCA2, H1-10, TNFSF15, IQGAP2, DCLRE1C, SSTR5, MTHFR, LALBA, RPS8, PFKM, AICDA, SNRPD1, NR3C1, L1CAM, GLIS2, CTNNB1, ABAT, ALDH6A1,
RPN1, PBX3, RPS9, CYP7A1, SGK1, HTR7, CD27, LYPLA1, SLC51A, SLC5A8, GPX3, SCN2A, CLCN6, NDUFB11, OPLAH, MRS2, LATS2, CD38, MYLK3, UBP1, PDIA3, MGST3, SLC36A1, CD69, TSPAN1,
MAP2, CCR7, TOX, YME1L1, ANO1, RUNX3, ADRA1D, CCNK, PER2, TPM1, IL4, ALOX15B, TGM6, GSG1L, CHD3, PLA2G2F, KLHL27, FNDC3A, IFIH1, TIMP3, BMPR2, DNAI1, DDX21, EIF4EBP2, ZBTB7B,
CD70, CLOCK, WASL, TOM1, NPC1L1, RASSF2, ENTPD2, IL27, SPON1, RNF115, BAIAP2, NTSR1, EDN2, OPHN1, SH3GL2, NR1H4, TRAPPC9, ELSPBP1, BACE1, ATP1A4, PLA2G12B, GSN, POLR2F, WNT8B, EIF3CL,
MYLIP, CD86, CD68, PSENEN, DUOX1, CHRNA7, PLA2G3, CNTF, HIPK2, CLDN8, SART1, TRPC4, WWC1, UCN, P4HTM, PTCH2, PTMS, HOXD9, CYP2R1, BDKRB1, GDF11, LGALS1, DNASE2, TLE1, MPRIP,
PBX2, PHB2, SLC45A2, NT5C, GPHB5, MSMP, DDX52, XRN2, NEDD4L, EPB41L2, TIPRL, CFAP74, NRG3, NEDD4, PFN4, CA8, HCN2, NPSR1, NPC1, ZG16, PPIA, KDELR1, IRF9, SHMT2, PTK6,
NLRC4, GAS6, ACADS, SHC3, TRPC1, ZFP36, NOTO, SLC39A1, KLRB1, BMP10, SLC5A4, DPYS, STAT6, PROS1, WTIP, EIF3C, SLC9A3, HMGB1, TSC1, MVD, HOXA11, ALDH9A1, TMEFF2, RGMA, GATA5,
RAPH1, RASSF1, MBD4, TMEM131, NKX2-5, IFNK, PTGDS, MFNG, STOM, OAT, RARB, ST13, SCNN1B, PLEK2, XPO6, ATG10, COLQ, EXO1, CYP24A1, KCNN3, SMC2, SEC13, TFF3, HTR6, NPVF,
HOXA3, PAX1, OTX2, GPR65, TWSG1, OTUB1, FRZB, PIK3R4, TXNDC17, EED, LATS1, GPHA2, TIPIN, PRAMEF10, GRHL2, KCNRG, EMB, AKR1C3, GPR35, TLL1, KLHL2, SERPIND1, TRIM25, HOXB6, SLC10A2,
SLC27A5, PRICKLE2, GRHPR, TNFRSF17, HBG1, IGF2, SVIL, GFRA2, NEU1, HTR3B, TICAM2, WNT3A, CTSE, KLF7, WNT3, ATG14, PIGP, SPNS2, ADAMTS20, TRPV6, PTPN9, SLC4A1, ULK2, RAB7A, BTAF1,
MUC7, PLA2G12A, PCSK5, HIC1, SAG, OTX1, AQP10, SLC8A2, SSPN, FGFR4, CNOT2, GDF1, MAFA, VIL1, MIR215, KLF1, FXYD1, RPS6, PCDH11Y, MARCHF7, LCOR, HVCN1, PLGLB1, NANOS3, PRICKLE1,
UNC5D, TGFBR2, SERPINH1, C1GALT1C1, SIM2, CAMKV, PCDH11X, CYP4F22, STAM, PROX1, CLDN2, GKN1, DACT1, FAM3B, ADD1, REG1B, MOCS2, JAG1, SMAD2, CYBB, GUCA2B, SELENOH, HOXD1, DROSHA, TBR1,
ARHGAP1, LPAR5, HOXD12, SLC38A5, AKAP5, TLE3, INTU, SLC26A6, HNRNPM, TRIM15, TRIM10, VDR, MIRLET7E, FGF18, MEOX1, AQP2, UBE2S, SLC51B, DMBX1, XRCC3, EGOT, FHIT, RRBP1, PRSS8, SAR1B,
HOXC13, FOXP1, IFNE, SH3GL1, TTN, TGM2, SMUG1, CLDN19, SERPINB3, TEAD1, HOXC9, F2RL1, STAB2, AQP4, LHX3, TRIM26, NPPA, ELOVL5, PCSK6, ACVR1B, TNK2, NEUROD6, CACNA1G, GNGT1, PDHX,
SOX13, ANGPTL4, AMOT, IRX2, SLC16A4, SV2B, SUMF1, PLPP3, SH2D3C, BOP1, SLC9A7, HLA-DPA1, UVRAG, PFKP, DLL3, ABCG4, TPD52L1, WNT11, EYA2, MSH3, OLFM4, CDK2AP1, UCN2, PGC, CDK20,
SLC25A13, CD22, CALU, ONECUT3, FOXD2, GYPA, ANGPT4, ARPC5, AADACL3, CACNA1F, HIBADH, PLA2G5, RACGAP1, GPRC6A, DAPK1, C1GALT1, NOXA1, CYP3A43, BTK, EIF2S1, ZSCAN1, SERPINF1, CYP2E1, TBXAS1, RPS2,
RAMP1, THBS3, CRIP1, SOX14, BBS1, DEFB4A, DLG5, SELENOT, CYP2D7, RASSF5, RPS15, MYO5B, FUT2, KRT83, MAP4K4, SGPP1, CYP2D6, CD160, NTSR2, CLDN4, MYH10, GDF15, KDM6B, HOMER2, SCRT1,
WRAP73, CDT1, SLC39A8, MAGEA1, WWP1, NOX1, SMURF2, DDX39A, RPGRIP1L, ELOVL2, HABP2, TRPV2, RPL10, MXD1, PALS1, ACAA1, SLC25A3, RAG1, SLC22A5, MBOAT4, PLCG1, ICMT, CXXC5, RYK, SHANK3,
MAD2L2, RNF34, LEFTY1, SELENOK, NR6A1, NOTUM, DUSP4, EZR, DMRT1, FOXG1, NPFFR1, FMN2, P2RY2, CLCA1, TRIM44, PANX1, HES2, TLE5, DLX6, FLAD1, MLH3, SHROOM3, SOS1, GSTT4, GSTT1,
CEBPD, APEH, LONP1, STK38, SSBP1, CCND1, DPP4, CASR, RIPK1, ATP5PF, ID2, ACVR1C, GPAM, FZD5, ELAVL1, OGFR, ACTG2, TOLLIP, PGM3, ULK1, CCKBR, ASS1, CHN2, HES3, SACS,
PAOX, MZF1, HSPA5, ADAMTS9, SLC2A8, BAX, PRNT, TMEM51, TYMS, SLC9A2, IER3, BMP8B, PGPEP1, MIR96, DFFA, IGLV3-9, OGDH, ELK3, MACF1, SH3PXD2B, NR2E3, ASCC3, FUT1, RPL5, SENP6,
DTL, ARPC2, GALP, TEAD2, DDX4, GSTP1, EDF1, MYBPC1, PKN1, HDGF, FMNL1, USP2, NMB, HES7, DVL2, CTNS, SDCBP, NPTXR, LHX1, CALCRL, SEL1L, TRPM6, CAMK2B, UBE2H, IKBKB,
ART1, SCARB1, IRX5, CLTC, RB1CC1, GPR119, IRAK3, WT1, HOXC6, MYOF, PRMT2, GABARAPL1, RBSN, DOK1, RARG, AURKA, STK3, MARVELD2, GMNN, CLEC11A, TIRAP, PRKCSH, NOXO1, ATAD3C, HOXB2,
CLDN6, OPRM1, ESCO2, ATF3, LMLN, BLOC1S6, ASCL2, PLAA, CRADD, HMX2, CS, ADGRL1, H3-7, LXN, SLC2A12, MKI67, NXN, ATP1A1, ARPC3, H3-3B, H3-3A, SLC25A4, PRAMEF20, FTSJ1, HLA-DMA,
HOXB8, LIN28B, SLC27A4, PTK7, POLG2, FOXL2, CRYZ, LST1, BLVRB, IRAK4, GHRH, PDPN, CALCB, MESP1, KCNIP4, STK11, NDUFA5, DLST, A4GALT, ABR, EDNRA, HOXB9, MGMT, PER1, CASP2,
JAK3, GJC2, SELENOW, LCA10, RNASE1, PLA2G2D, TBXA2R, TRAF6, NRIP1, ARSH, FZD7, MIR137, CXCR4, CAMP, POU3F4, GAA, KIF5B, CD53, WNT6, EFEMP1, MTX1, PGLYRP2, MYOD1, CFB, FCER1G,
ECE2, TG, BTLA, RAB43, UGP2, CHMP2A, MMP2, SPDEF, P2RX1, IL11, PNN, MME, VILL, CLCN2, GPR15, SIM1, DUT, KCNQ5, S100A10, FCGRT, FRY, GAP43

Gene list: gut
1: The alimentary canal or a portion thereof, especially the intestine or stomach. 2: The embryonic digestive tube, consisting of the foregut, the midgut, and the hindgut. (BRENDA Tissue and Enzyme Source Ontology, BTO_0000545)
